Organism: Homo sapiens
Source: Harmonizome dataset InterPro Predicted Protein Domain Annotations
Set type: protein domain
Association: protein-protein domain associations by sequence similarity to domain signatures
Measurement: association by computational motif search

Genes (7):
CLDND2, EMP1, EMP2, EMP3, LIM2, NKG7, PMP22

Gene set: PMP-22/EMP/MP20
Link: https://www.ebi.ac.uk/interpro/entry/IPR004032
